# negative regulation of determination of dorsal identity

Organism: Rattus norvegicus
Source: Gene Ontology annotations
Aspect: biological process
Evidence codes: IEA electronic annotation; ISO sequence orthology

Any process that stops, prevents, or reduces the frequency, rate or extent of determination of dorsal identity.

Genes annotated directly (2):
- Ddit3 (DNA-damage inducible transcript 3): involved in, ISO
- Sostdc1 (sclerostin domain containing 1): involved in, IEA; ISO

Identifier: GO:2000016
Parent terms: is a negative regulation of multicellular organismal process; is a regulation of determination of dorsal identity
Regulates: negatively regulates determination of dorsal identity
